meiotic sister chromatid cohesion (GO:0051177)
Drosophila melanogaster, FlyEnrichr library GO Biological Process GeneRIF

Set type: genes linked to the term through PubMed papers that mention both

Genes (11):
aurB, aust, Brca2, Incenp, mei-S332, pds5, SMC1, Sse, sunn, wdb, wrd
